# Coffin-Siris syndrome 3

Organism: Homo sapiens
Source: Rat Genome Database disease ontology annotations
Evidence codes: IAGP association of genotype and phenotype

A Coffin-Siris syndrome that has material basis in an autosomal dominant mutation of the SMARCB1 gene on chromosome 22q11.23.

Genes annotated directly (1):
- SMARCB1 (SWI/SNF related BAF chromatin remodeling complex subunit B1): IAGP from ClinVar PMID:11161377; IAGP from ClinVar PMID:23906836 | susceptibility, IAGP from OMIM

Identifier: DOID:0070045
Synonyms: autosomal dominant mental retardation 15; CSS3; INTELLECTUAL DISABILITY, AUTOSOMAL DOMINANT 15; MRD15; SMARCB1-RELATED BAFOPATHY
Parent terms: is a Coffin-Siris syndrome
